KNSTRN
Homo sapiens, Harmonizome dataset Pathway Commons Protein-Protein Interactions

kinetochore-localized astrin/SPAG5 binding protein.  (NCBI Entrez Gene Database, 90417)

Link: http://www.ncbi.nlm.nih.gov/gene/90417
Set type: interacting protein
Association: protein-protein associations from low-throughput or high-throughput protein-protein interaction data
Measurement: association by data aggregation

Genes (133):
- AGGF1 (angiogenic factor with G-patch and FHA domains 1)
- AHSG (alpha 2-HS glycoprotein)
- AMBRA1 (autophagy and beclin 1 regulator 1)
- ANAPC1 (anaphase promoting complex subunit 1)
- ANAPC4 (anaphase promoting complex subunit 4)
- ANAPC5 (anaphase promoting complex subunit 5)
- ANAPC7 (anaphase promoting complex subunit 7)
- ARB2A (ARB2 cotranscriptional regulator A)
- BCLAF1 (BCL2 associated transcription factor 1)
- BICD2 (BICD cargo adaptor 2)
- BORA (BORA aurora kinase A activator)
- BUB1B (BUB1 mitotic checkpoint serine/threonine kinase B)
- C1orf52 (chromosome 1 open reading frame 52)
- CDC20 (cell division cycle 20)
- CDC23 (cell division cycle 23)
- CDC26 (cell division cycle 26)
- CDC27 (cell division cycle 27)
- CDK1 (cyclin dependent kinase 1)
- CDK5RAP2 (CDK5 regulatory subunit associated protein 2)
- CENPF (centromere protein F)
- CEP152 (centrosomal protein 152)
- CEP170 (centrosomal protein 170)
- CEP55 (centrosomal protein 55)
- CEP63 (centrosomal protein 63)
- CEP97 (centrosomal protein 97)
- CHMP1B (charged multivesicular body protein 1B)
- CIZ1 (CDKN1A interacting zinc finger protein 1)
- CLU (clusterin)
- CREB3L2 (cAMP responsive element binding protein 3 like 2)
- CTTNBP2NL (CTTNBP2 N-terminal like)
- DCAF7 (DDB1 and CUL4 associated factor 7)
- DEFA1 (defensin alpha 1)
- DNAJA1 (DnaJ heat shock protein family (Hsp40) member A1)
- DYNC1H1 (dynein cytoplasmic 1 heavy chain 1)
- DYNC1I2 (dynein cytoplasmic 1 intermediate chain 2)
- DYNC1LI1 (dynein cytoplasmic 1 light intermediate chain 1)
- DYNC1LI2 (dynein cytoplasmic 1 light intermediate chain 2)
- DYNC2I1 (dynein 2 intermediate chain 1)
- DYNC2I2 (dynein 2 intermediate chain 2)
- DYNLL1 (dynein light chain LC8-type 1)
- DYNLL2 (dynein light chain LC8-type 2)
- DYNLRB1 (dynein light chain roadblock-type 1)
- EML3 (EMAP like 3)
- ERCC6L (ERCC excision repair 6 like DNA helicase)
- FBXO28 (F-box protein 28)
- FBXO30 (F-box protein 30)
- FBXO38 (F-box protein 38)
- GLCCI1 (glucocorticoid induced 1)
- GPHN (gephyrin)
- HAUS1 (HAUS augmin like complex subunit 1)
- HAUS5 (HAUS augmin like complex subunit 5)
- HAUS8 (HAUS augmin like complex subunit 8)
- HDAC2 (histone deacetylase 2)
- HMMR (hyaluronan mediated motility receptor)
- HNRNPA1 (heterogeneous nuclear ribonucleoprotein A1)
- HNRNPA1L2 (heterogeneous nuclear ribonucleoprotein A1 like 2)
- HNRNPD (heterogeneous nuclear ribonucleoprotein D)
- IFFO2 (intermediate filament family orphan 2)
- IKBIP (IKBKB interacting protein)
- INSR (insulin receptor)
- KANK1 (KN motif and ankyrin repeat domains 1)
- KANK2 (KN motif and ankyrin repeat domains 2)
- KDM1A (lysine demethylase 1A)
- KIF20A (kinesin family member 20A)
- KIF24 (kinesin family member 24)
- LTF (lactotransferrin)
- MAD1L1 (mitotic arrest deficient 1 like 1)
- MAD2L1 (mitotic arrest deficient 2 like 1)
- MAPK6 (mitogen-activated protein kinase 6)
- MASTL (microtubule associated serine/threonine kinase like)
- MOB4 (MOB family member 4, phocein)
- MORC3 (MORC family CW-type zinc finger 3)
- MPHOSPH6 (M-phase phosphoprotein 6)
- MPO (myeloperoxidase)
- MTPAP (mitochondrial poly(A) polymerase)
- MYCBP (MYC binding protein)
- NEK9 (NIMA related kinase 9)
- NSUN2 (NOP2/Sun RNA methyltransferase 2)
- NUDT5 (nudix hydrolase 5)
- NUP214 (nucleoporin 214)
- PALS2 (protein associated with LIN7 2, MAGUK p55 family member)
- PCBP1 (poly(rC) binding protein 1)
- PDCD10 (programmed cell death 10)
- PDCD6IP (programmed cell death 6 interacting protein)
- PIGR (polymeric immunoglobulin receptor)
- PIP (prolactin induced protein)
- PLK1 (polo like kinase 1)
- PPP2CA (protein phosphatase 2 catalytic subunit alpha)
- PPP2CB (protein phosphatase 2 catalytic subunit beta)
- PPP2R1A (protein phosphatase 2 scaffold subunit Aalpha)
- PRKAR2A (protein kinase cAMP-dependent type II regulatory subunit alpha)
- PRRC1 (proline rich coiled-coil 1)
- RACK1 (receptor for activated C kinase 1)
- RAI14 (retinoic acid induced 14)
- RANBP2 (RAN binding protein 2)
- RANGAP1 (Ran GTPase activating protein 1)
- RCN1 (reticulocalbin 1)
- RCOR1 (REST corepressor 1)
- RCOR3 (REST corepressor 3)
- RGPD8 (RANBP2 like and GRIP domain containing 8)
- SACK1D (scaffolding CK1 anchoring protein D)
- SERBP1 (SERPINE1 mRNA binding protein 1)
- SKP1 (S-phase kinase associated protein 1)
- SLX4 (SLX4 structure-specific endonuclease subunit)
- SNAP29 (synaptosome associated protein 29)
- SPAG5 (sperm associated antigen 5)
- SPAG9 (sperm associated antigen 9)
- STK25 (serine/threonine kinase 25)
- STRIP1 (striatin interacting protein 1)
- STRN (striatin)
- STRN3 (striatin 3)
- STRN4 (striatin 4)
- STXBP4 (syntaxin binding protein 4)
- SUMO1 (small ubiquitin like modifier 1)
- TLK1 (tousled like kinase 1)
- TLK2 (tousled like kinase 2)
- TOPBP1 (DNA topoisomerase II binding protein 1)
- TOR1AIP1 (torsin 1A interacting protein 1)
- TP53BP1 (tumor protein p53 binding protein 1)
- TRIOBP (TRIO and F-actin binding protein)
- TROAP (trophinin associated protein)
- TRPS1 (transcriptional repressor GATA binding 1)
- TSG101 (tumor susceptibility 101)
- TUBG1 (tubulin gamma 1)
- UBC (ubiquitin C)
- VPS28 (VPS28 subunit of ESCRT-I)
- VPS37C (VPS37C subunit of ESCRT-I)
- WDCP (WD repeat and coiled coil containing)
- ZDHHC17 (zDHHC palmitoyltransferase 17)
- ZMYM2 (zinc finger MYM-type containing 2)
- ZMYM3 (zinc finger MYM-type containing 3)
- ZMYM4 (zinc finger MYM-type containing 4)
- ZNF609 (zinc finger protein 609)
